Organism: Homo sapiens
Source: ChEA3 tissue library, colon
Content: genes co-expressed with the factor in samples of this tissue

Co-expressed genes (300):
MAPK15, REEP6, MST1, CDK18, RHPN1, FGFR4, B4GALNT4, HABP2, KCNK9, HPN, SDC4P, OGDHL, MAT1A, RTKN, PRODH2, TMEM74B, KNDC1, APOC3, SERPINC1, GC, PABPC1L, TF, RP11-788A1.1, APOA2, HRG,
HPD, TFR2, MST1P2, SLC22A31, HPX, C6, PALM3, AFM, ASPDH, RP4-608O15.3, SULT2A1, FGA, ERICH5, PLG, APOC4-APOC2, ITIH1, F9, SLC22A7, SERPINF2, CYP2C8, RBP4, CYP2E1, F2, CPNE7, IGFBP1,
CYP2A6, CFHR1, HP, AMBP, APOA5, KIF12, C8A, FTCD, SLC22A1, ORM2, ARHGAP40, CPB2, FBXO2, C8B, PROC, NAT8, FXYD2, HGFAC, PON1, ORM1, HAO1, ITIH4, HJV, SERPINA5, SERPINA11,
MBL2, PLEKHH3, ANGPTL3, C9, CHRD, C5, SERPINA7, DIO1, BAAT, APOC4, KNG1, F13B, ONECUT1, ASGR1, SERPINA4, C3P1, APCS, DPYS, ITIH3, SERPIND1, DRC4, FGL1, AGXT, FCN2, ISYNA1,
LMTK3, BHMT, CFHR4, CCDC57, CP, CYP4A11, CRYAA, ANGPTL8, MYO7A, SYNE4, ARHGEF19, CFHR2, CRP, TM7SF2, FGB, PFKFB1, APOC1, LBP, SLC25A47, TRIM67, SAA4, PRAME, FMO3, PROZ, TKFC,
ALB, NPC1L1, GAMT, HPR, ADH1A, RHBDL1, SEZ6L2, RGL3, SREBF1, CYP8B1, CRPP1, SEC14L2, PRODH, CDK10, GCGR, ASGR2, ZDHHC11, INS-IGF2, PRPF40B, SLC4A3, OR10J6P, FETUB, DMKN, GDPD5, EVPL,
SCARB1, FBXO44, TRIM55, NR0B2, AKR1C4, CYP2D6, PIDD1, MYRF, DUOX1, AGT, PAH, SLC38A3, SARDH, IGSF23, SERPINA3, PLEKHG5, PAQR6, SLC34A2, RTP3, ADH4, KIFC2, MAST1, SYT7, CYP2C9, ACOT12,
WHRN, AC007325.2, A1BG, SLC17A3, TAT, KRT28, RP11-618I10.2, TNNI3, VWA5B2, ABCA2, GRIN2D, SEC14L4, CPSF1, TESC, SPP1, KCNH3, CCDC24, SHC2, PRDM16, PIPOX, KHK, NRBP2, OTX1, ITIH2, PKLR,
LAMA5, THRSP, ANKRD19P, BAIAP3, WDR90, STK36, MAOB, KLKB1, IGF2BP3, PRR36, LARGE2, ARG1, SLC13A5, MAPT, ARHGAP39, SLC5A9, PTOV1, UCKL1, C8G, VTN, ADAMTSL5, METRN, CYP4A22, GATM, UNC93A,
ZNF692, CSAG2, GDF15, GRB14, DDX11, ICAM5, HSF1, CDH3, DCDC2, FEZF1, RP5-966M1.6, HGS, TONSL, CGB7, ADAMTS13, MSH5, CERS4, PPP1R13L, TUBB4A, TMEM59L, DBNDD1, CLTRN, PAX2, APOH, PTH2,
POLRMT, SLC28A1, NIPSNAP1, SLC29A2, GLYAT, ACSM2B, TNNT1, RNF123, LRRC14, FAAHP1, RP11-132A1.6, MSLNL, HAO2, WDR59, FBXL16, ZNF251, ERICH4, RNF207, SLC16A8, SMIM23, CHTF18, SULT4A1, PI4KAP2, TCF25, BOP1,
UGT3A1, SLC46A1, AKAP8L, PRSS53, RGN, CUL7, LMX1B, CITED4, ALDH8A1, INHBC, ATP2A1, HIP1R, F12, ENDOV, FBXL6, TOP1MT, MLN, CCDC78, TGIF1, LRSAM1, NECAB3, ACTR5, ESPN, SOX4, AGXT2

Transcription factor: MLXIPL (MLX interacting protein like)
